Set: Synaptic vesicle trafficking Homo sapiens P05734
Species: Homo sapiens
Database: Enrichr library Panther 2016
Set type: genes taking part in a curated pathway
Resource: http://www.pantherdb.org/pathway/

Genes (23):
- LOC102724488
- NSF (N-ethylmaleimide sensitive factor, vesicle fusing ATPase)
- RAB3A (RAB3A, member RAS oncogene family)
- RIMS1 (regulating synaptic membrane exocytosis 1)
- SNAP25 (synaptosome associated protein 25)
- STX1A (syntaxin 1A)
- STX1B (syntaxin 1B)
- STX2 (syntaxin 2)
- STXBP1 (syntaxin binding protein 1)
- SYN1 (synapsin I)
- SYP (synaptophysin)
- SYT1 (synaptotagmin 1)
- SYT11 (synaptotagmin 11)
- SYT12 (synaptotagmin 12)
- SYT2 (synaptotagmin 2)
- SYT3 (synaptotagmin 3)
- SYT5 (synaptotagmin 5)
- SYT6 (synaptotagmin 6)
- SYT7 (synaptotagmin 7)
- UNC13B (unc-13 homolog B)
- UNC13C (unc-13 homolog C)
- UNC13D (unc-13 homolog D)
- VAMP1 (vesicle associated membrane protein 1)
